Organism: Homo sapiens
Source: Enrichr library Jensen COMPARTMENTS
Set type: proteins located in a subcellular compartment
Resource: http://compartments.jensenlab.org/

Genes (14):
CDKN1C DNAAF4 KCNN3 KDM5D LAP3 PHF12 PPP1R7 RSPH1 RSPH3 RSPH4A RSPH6A RSPH9 SPAG17 TWIST1

Set: Radial spoke head
